Organism: Homo sapiens
Source: Enrichr library GO Cellular Component 2026
Set type: genes annotated to a Gene Ontology cellular component
Resource: http://www.geneontology.org/

Genes (9):
ANKFY1, APPL1, APPL2, CARMIL1, CARMIL2, CLIP1, CX3CR1, MMP14, NUCLEOLIN

Gene list: Macropinosome (GO:0044354)
